CDC6
Homo sapiens, Enrichr library BioPlex 2017

Set type: proteins that physically interact with the named protein or belong to its complex
Resource: http://bioplex.hms.harvard.edu/

Genes (18):
- TNFRSF1A (TNF receptor superfamily member 1A)
- PCDHB11 (protocadherin beta 11)
- PCDHGA5 (protocadherin gamma subfamily A, 5)
- IL20RA (interleukin 20 receptor subunit alpha)
- TSPAN3 (tetraspanin 3)
- TNFRSF8 (TNF receptor superfamily member 8)
- MANSC1 (MANSC domain containing 1)
- BPNT1 (3'(2'), 5'-bisphosphate nucleotidase 1)
- FAM131B (family with sequence similarity 131 member B)
- ISLR (immunoglobulin superfamily containing leucine rich repeat)
- PON2 (paraoxonase 2)
- TGFBR2 (transforming growth factor beta receptor 2)
- PROZ (protein Z, vitamin K dependent plasma glycoprotein)
- GLMP (glycosylated lysosomal membrane protein)
- LAMP2 (lysosome associated membrane protein 2)
- LAMP3 (lysosome associated membrane protein 3)
- MAGEA10 (MAGE family member A10)
- TNFRSF10A (TNF receptor superfamily member 10a)
